Organism: Homo sapiens
Source: DSigDB
Evidence: ChEMBL activity

Targets (2):
- ITGAV (integrin subunit alpha V)
- ITGB3 (integrin subunit beta 3)

Compound: CHEMBL443362
